Organism: Mus musculus
Source: MSigDB 2026.2.Mm, GO biological process

Members (34):
Ada Bcl10 Btrc Card11 Ccr7 Cd226 Cd28 Cd80 Cd81 Cd86 Cmtm3 Cyld Dusp22 Fcer1g Foxp1 Ikbkg Kcnn4 Lipa Nectin2 Nfam1 Prkch Prkd2 Ptprc Rab29 Rela
Rps3 Slc39a10 Stap1 Taok3 Tespa1 Trat1 Ubr2 Usp12 Usp46

Gene set: GOBP_POSITIVE_REGULATION_OF_ANTIGEN_RECEPTOR_MEDIATED_SIGNALING_PATHWAY
positive regulation of antigen receptor-mediated signaling pathway
Exact source: GO:0050857
